Organism: Homo sapiens
Source: UniBind robust binding sites (part 6 of 6)
Method: ChIP-seq peaks with a well-placed motif match, within 1000 bases of a transcription start site; from most of the collection's experiments

Genes with a site, most supported first, continued:
TLR2P1, TLR2, FGB, FGG, LRAT, ENSG00000250910, GUCY1A1, GUCY1B1, CTSO, AC096736.1, ENSG00000250622, LINC02433, ENSG00000287226, GASK1B-AS1, GASK1B, RXFP1, PSME2P3, RAPGEF2, NPY1R, SMIM31, FAM218A, TRIM60, LOC100420386, MSMO1, CPE,
TLL1, RNA5SP171, SPOCK3, DDX60L, PALLD, RNY4P17, SH3RF1, NEK1, CLCN3, ENSG00000198948, AADAT, LINC01612, ENSG00000250968, ENSG00000248755, LINC02174, HMGB2, ENSG00000288728, AC012055.1, MIR4276, HPGD, ENSG00000251584, SPCS3, ENSG00000289149, NEIL3, AGA-DT,
LINC01098, ENSG00000251504, AC020551.1, LOC112268472, WWC2, WWC2-AS2, WWC2-AS1, ENSG00000213434, LINC02363, AC099343.2, CASP3, PRIMPOL, ACSL1, ENSG00000286256, MIR3945HG, LINC01093, SNX25, CFAP97, TLR3, KLKB1, F11, RNU6-1055P, F11-AS1, AC107050.1, ENSG00000249378,
ENSG00000289879, FRG1, FRG1-DT, ENSG00000225138, AC122719.3, AC122719.2, CLPTM1L, ENSG00000286388, LINC01511, ENSG00000279908, LPCAT1, ENSG00000271119, ENSG00000291055, ENSG00000288549, NDUFS6, NSUN2, SRD5A1, LINC02236, MTRR, FASTKD3, MARCHF6, MARCHF6-DT, ROPN1L, ENSG00000250600, AC092336.1,
LINC02212, ENSG00000279450, ENSG00000250106, DNAH5, TRIO, ENSG00000286970, MIR4637, ENSG00000250247, GUSBP1, AC010445.1, RPL19P11, ZFR, NPR3, RXFP3, TTC23L, TTC23L-AS1, DNAJC21, PRLR, IL7R, CPLANE1, CPLANE1-AS1, WDR70, EGFLAM, ENSG00000250629, RICTOR,
ENSG00000289196, FYB1, ENSG00000248668, FBXO4, CCDC152, AC008945.1, AC008875.3, AC008875.1, ENSG00000177738, ZBTB35, ENSG00000278487, NIM1K, HMGCS1, PAIP1, MRPS30-DT, AC114954.1, EMB, AC112187.3, ENSG00000289056, ISL1-DT, ISL1, RPS17P11, ITGA2, NDUFS4, ENSG00000280159,
GPX8, CDC20B, MIR449C, MTREX, PLPP1, IL31RA, IL6ST, IL6ST-DT, RNU6-299P, ENSG00000251435, RNU6ATAC2P, ENSG00000248727, AC008391.1, MAP3K1, AC008937.1, ENSG00000248652, ENSG00000250961, PDE4D-AS1, PART1, ENSG00000273701, ENSG00000275634, LINC02057, DIMT1, IPO11, LRRC70,
RNF180, SREK1IP1, CWC27, ENSG00000248288, ADAMTS6, PPWD1, CENPK, NLN, SGTB, ENSG00000269961, SREK1, AC025442.1, ENSG00000248846, AC010280.1, ENSG00000276309, KGD4, CDK7, CCDC125, TAF9, AK6, RAD17, OCLN, GTF2H2C, MCCC2, PTCD2,
TNPO1, FCHO2, ENSG00000272081, TMEM171, ENSG00000249743, ENSG00000247993, ANKRA2, UTP15, LINC02122, RN7SL814P, LINC01331, ENC1, FAM169A, ENSG00000289639, ENSG00000289535, RPL27AP5, AC116337.3, GCNT4, ANKRD31, HMGCR, AC008897.2, ENSG00000242198, ENSG00000249014, IQGAP2, F2RL1,
RN7SL208P, S100Z, TBCA, AP3B1, TENT2, ENSG00000251675, CKMT2, ZCCHC9, CKMT2-AS1, ATG10, LOC124901020, ST13P12, VCAN, EDIL3, EDIL3-DT, AC008539.1, MIR4280, CCNH, ENSG00000285190, ENSG00000289184, ENSG00000250156, MIR9-2, MEF2C-AS2, MEF2C, MEF2C-AS1,
CETN3, CETN3-AS1, POLR3G, MBLAC2, LYSMD3, AC074132.1, ARRDC3, ENSG00000248528, NR2F1-AS1, SLF1, KIAA0825, AC025766.1, ARSK, SKIC3, GPR150, LINC01554, AC008592.4, ENSG00000250362, AC104123.1, AC008592.2, MIR583, ENSG00000289337, AC020900.1, ERAP1, AC009126.1,
RNU6-1119P, FAM174A, FAM174A-DT, ST8SIA4, MACIR, NUDT12, ENSG00000251026, LOC105379109, EFNA5, FBXL17, ENSG00000286503, ENSG00000272523, ENSG00000289260, FER, PJA2, AC091917.3, MAN2A1, ENSG00000248966, STARD4, NREP, EPB41L4A-AS3, SRP19, REEP5, MCC, TRIM36,
LOC105379130, ENSG00000249433, TICAM2, LOC124901048, SEMA6A-AS1, SEMA6A-AS2, LOC124900192, DMXL1, ENSG00000249494, ENSG00000248979, TNFAIP8, HSD17B4, PRR16, LOX, ZNF474, ENSG00000247311, SNCAIP, AC025465.1, AC113398.2, ZNF608, LINC02240, ENSG00000248752, GRAMD2B, ENSG00000250602, PHAX,
LMNB1, LMNB1-DT, AC011416.3, CTXN3, SLC12A2, SLC12A2-DT, FBN2, ISOC1, MIR4633, ENSG00000251680, HINT1, ENSG00000290020, ENSG00000279370, CDC42SE2, FNIP1, ENSG00000273217, ENSG00000279584, P4HA2, PDLIM4, SLC22A4, MIR3936HG, ENSG00000197536, ENSG00000283782, LINC02863, TH2LCRR,
KIF3A, SEPTIN8, SOWAHA, RNA5SP192, ATP6V0E1P1, AFF4, AFF4-DT, HSPA4, AC113410.4, ENSG00000279691, C5orf15, VDAC1, AC008608.2, TCF7, SKP1, PPP2CA, MIR3661, ENSG00000270177, ENSG00000272772, UBE2B, ENSG00000273345, XTBD1, LINC01843, JADE2, SAR1B,
CAMLG, C5orf24, PCBD2, ENSG00000279799, AC008406.3, IL9, ENSG00000164616, SMAD5-AS1, ENSG00000274934, KLHL3, NPY6R, PKD2L2, ENSG00000250159, RNU6-1148P, BRD8, KIF20A, CDC23, CDC25C, KDM3B, HSPA9, ENSG00000232174, SIL1, ENSG00000280987, SNORA74D, PAIP2,
SLC23A1, SPATA24, ENSG00000286403, CXXC5-AS1, AC008667.1, NRG2, PURA, LOC124900193, ENSG00000254363, CYSTM1, ANKHD1-EIF4EBP3, EIF4EBP3, VTRNA1-1, ENSG00000292256, PCDHA4, PCDHA8, PCDHA12, ENSG00000278915, PCDHAC1, PCDHAC2, AC010223.1, PCDHB16, ENSG00000279068, PCDHB10, PCDHB14,
ENSG00000279983, PCDHB15, AC005618.1, PCDHGA1, PCDHGA12, PCDHGC3, DIAPH1-AS1, RELL2, ARAP3, ENSG00000289478, PCDH1, NDFIP1, ENSG00000280047, SPRY4, LINC01844, FGF1, ARHGAP26-AS1, PRELID2, GRXCR2, SH3RF2, RPL35AP17, ENSG00000239602, TCERG1, PPP2R2B, STK32A,
ENSG00000250343, DPYSL3, SPINK13, HTR4, SH3TC2, MIR584, SH3TC2-DT, ABLIM3, PCYOX1L, ENSG00000253618, ENSG00000275871, MIR143, CSNK1A1, RNU6-588P, ENSG00000251583, ENSG00000286331, SYNPO, MYOZ3, ENSG00000250309, IRGM, ZNF300, GPX3, ENSG00000289970, GM2A, AC011337.1,
RPL21P57, MIR378H, FAXDC2, CNOT8, GEMIN5, MRPL22, AC008676.1, NIPAL4, ENSG00000285868, ADAM19, CLINT1, AC025437.4, RNF145, UBLCP1, ENSG00000288764, ENSG00000249738, IL12B, PWWP2A, CCNG1, ENSG00000254186, HMMR, NUDCD2, ENSG00000253512, AC091820.2, ENSG00000253978,
WWC1, KCNIP1, KCNIP1-AS1, GABRP, RANBP17, FBXW11, ENSG00000288799, STK10, UBTD2, ENSG00000290019, ERGIC1, RPL26L1, RPL26L1-AS1, CREBRF, BNIP1, ENSG00000253172, RNA5SP200, BOD1, LINC01484, LINC01485, LINC01411, MSX2, CPLX2, NOP16, HIGD2A,
GPRIN1, TSPAN17, UNC5A, NSD1, RAB24, PRELID1, MXD3, RGS14, GRK6, ENSG00000248996, TMED9, B4GALT7, RMND5B, HNRNPAB, ENSG00000289390, PHYKPL, ZNF354B, ZNF879, RUFY1, HNRNPH1, ENSG00000250999, HMGB3P22, CBY3, SQSTM1, TBC1D9B,
MAPK9-DT, LINC00847, HEIH, TRIM7, MIR4638, SNORD96A, ENSG00000233937, TRIM52, ENSG00000248275, AL357054.4, AL033381.2, AL033381.3, FOXQ1, AL031768.1, LINC01600, LINC02521, MYLK4, ENSG00000230438, ENSG00000232999, SERPINB6, LINC01011, NQO2, NQO2-AS1, ENSG00000271361, ENSG00000288612,
LINC02525, ENSG00000288840, SLC22A23, PXDC1, ENSG00000270504, ENSG00000219992, TGILR, AL138831.2, ENSG00000288904, CDYL-AS1, CDYL, FARS2, LYRM4, ENSG00000279368, AL031123.5, AL139095.5, ENSG00000219375, RIOK1, CAGE1, TFAP2A, AL138885.2, AL138885.3, ENSG00000183674, ENSG00000229401, GCNT2,
GCNT2P1, SMIM13, PAGE4P1, NEDD9, AL445430.2, ADTRP, AL022724.2, AL157373.2, PHACTR1, LOC100130357, AL008729.2, SIRT5, RANBP9, ENSG00000285639, AL109914.1, ENSG00000289958, JARID2, JARID2-AS1, ENSG00000217078, GMPR, ATXN1, ENSG00000229931, ENSG00000289863, AL137003.2, CAP2,
ENSG00000272269, KIF13A, NHLRC1, AL022726.1, ENSG00000287404, LOC105374971, NRSN1, KIAA0319, CMAHP, ENSG00000262400, CARMIL1, SCGN, ENSG00000290217, SLC17A4, LINC02980, H1-1, ENSG00000224447, H1-2, H2AC6, H2BC4, ENSG00000291336, H2BC5, ENSG00000289117, H2BC6, ENSG00000283064,
H4C4, H2BC8, H2AC8, H3C5P, H3C6, H2AC9P, H4C6, H2BC9, H3C7, LOC101928743, BTN1A1P1, BTN1A1, HCG11, VN1R13P, H2AC11, H4C9, ENSG00000290032, MIR3143, H2AC12, ENSG00000290009, ZNF391, AL021918.3, AL009179.3, GPR89P, H3C10,
H2BC14, H2AC14, H2BC16P, H2AC16, H3C11, H3C12, H2BC17, H2AC17, ZKSCAN8, ENSG00000176933, ZKSCAN4, ZSCAN26, ENSG00000276302, SCAND3, SCAND3-AS1, TRIM27, HLA-F-AS1, ENSG00000227758, ENSG00000273340, MCCD1P1, ENSG00000227262, HLA-K, PPP1R11, RNF39, TRIM40,
TRIM15, TRIM26, TRIM26BP, TRIM39, HCG18, ENSG00000270604, RPP21, ENSG00000229068, HLA-E, LINC02569, PRR3, GNL1, ABCF1, ENSG00000290047, MRPS18B, PPP1R10, ATAT1, DHX16, PPP1R18, NRM, MDC1, TUBB, HCG20, GTF2H4, ENSG00000288473,
VARS2, PSORS1C1, TCF19, CCHCR1, HLA-C, ENSG00000288813, ENSG00000228432, HLA-B, AL671883.3, MICA, ENSG00000288587, HCP5, ENSG00000233902, MICB, MCCD1, DDX39B, DDX39B-AS1, SNORD84, NFKBIL1, ATP6V1G2, AIF1, APOM, BAG6, C6orf47, CSNK2B,
GPANK1, ENSG00000263020, LY6G5C, ABHD16A, CLIC1, SAPCD1, VWA7, LSM2, HSPA1B, ENSG00000285565, ENSG00000289829, SNORD48, SNHG32, SNORD52, SLC44A4, EHMT2-AS1, CFB, SKIC2, NELFE, WHR1, DXO, ATF6B, FKBPL, PPT2, PPT2-EGFL8,
LOC100507547, ENSG00000285085, RNF5, AGPAT1, PBX2, ENSG00000225914, TAP2, ENSG00000250264, PSMB8-AS1, PSMB8, PSMB9, HLA-DMA, ENSG00000248993, SLC39A7, RNY4P10, RXRB, MIR219A1, RING1, ENSG00000288751, HCG25, ENSG00000289975, VPS52, RPS18, PFDN6, WDR46,
MIR6834, RGL2, ENSG00000289100, DAXX, KIFC1, PHF1, CUTA, SYNGAP1, ZBTB9, ENSG00000274259, ENSG00000204188, ITPR3, MIR3934, KRT18P9, MIR6835, SMIM29, SMIM29-AS1, NUDT3, RPS10, RPS10-NUDT3, SPDEF, RN7SL200P, FANCE, TEAD3, SRPK1,
MAPK14, MAPK13, BNIP5, ETV7, ENSG00000224666, KCTD20, PXT1, SRSF3, CDKN1A, DINOL, CPNE5, ENSG00000285888, PPIL1, PI16, MTCH1, FGD2, TBC1D22B, TMEM217, TMEM217B, RNF8, ENSG00000204110, ENSG00000229559, MIR4462, MDGA1, SAYSD1,
DAAM2, LRFN2, NFYA, TREML1, ENSG00000290034, MDFI, ENSG00000124593, PRICKLE4, BYSL, MED20, ENSG00000288721, TAF8, C6orf132, ATP6V0CP3, BICRAL, PEX39, ENSG00000231113, PPP2R5D, PPP2R5D-DT, KLHDC3, MEA1, RRP36, KLC4, SRF, ENSG00000245261,
TTBK1, CRIP3, TJAP1, GTPBP2, EXOSC8P1, VEGFA, AL136131.3, LINC01512, SCIRT, AL109615.4, TMEM63B, MRPL14, HSP90AB1, MIR4647, SLC35B2, NFKBIE, AARS2, ENSG00000261080, CLIC5, ENPP4, AL035701.1, ENPP5, RCAN2, RCAN2-DT, ENSG00000225730,
ADGRF5, ADGRF1, ADGRF4, C6orf141, RHAG, CRISP3, IL17F, ENSG00000218363, PAQR8, TRAM2-AS1, ENSG00000216775, TMEM14A, GSTA4, RN7SK, GCM1, ELOVL5, KILH, LRRC1, LRRC1-DT, SACK1B, COL21A1, BEND6, KIAA1586, LINC00680, LOC101927293,
ENSG00000283352, ENSG00000218617, ENSG00000289911, AL135905.1, LOC128125822, AL646090.2, ADGRB3, ENSG00000230910, LOC127898563, LMBRD1, ENSG00000237643, FAM135A, FAM135A-AS1, SDHAF4, SMAP1, B3GAT2, OGFRL1, MIR30A, KHDC1, ENSG00000290002, DDX43, OOEP, CGAS, CDC50A, TMEM30A-DT,
MYO6, HTR1B, PHIP, AL356776.2, LCA5, AL391840.3, ENSG00000279659, AL132875.3, AL359715.1, ENSG00000279022, TENT5A, IBTK, PRSS35, TBX18, KRT18P64, LINC02535, NT5E, ENSG00000280232, SYNCRIP, ENSG00000271793, HTR1E, ZNF292, LOC124901355, ORC3, RARS2,
ENSG00000237027, LYRM2, MDN1, CASP8AP2, MANEA, MANEA-DT, UFL1, ENSG00000233797, NDUFAF4, KLHL32, MMS22L, MIR2113HG, ENSG00000283010, ENSG00000289501, FBXL4, COQ3, ASCC3, ENSG00000260000, LIN28B, LIN28B-AS1, ENSG00000290011, POPDC1, POPDC1-AS1, PREP, ENSG00000286084,
PRDM1, RTN4IP1, QRSL1, LINC02532, MTRES1, PDSS2, SCML4, RNU6-653P, SESN1, CEP57L1, CD164, AL359711.2, MICAL1, ZBTB24, ZBTB24-DT, ENSG00000287268, LOC105377940, AMD1, SLC16A10, REV3L, TRAF3IP2-AS1, FYN, FYN-DT, ENSG00000226440, ENSG00000281613,
LAMA4, LINC02541, MARCKS, LINC02880, HDAC2, ENSG00000228624, HS3ST5, ENSG00000287933, NT5DC1, LOC124901385, TSPYL4, TSPYL1, ROS1, DCBLD1, CEP85L, MCM9, AL137009.1, SMPDL3A, ENSG00000285941, RNF217, RNF217-AS1, HEY2, NCOA7-AS1, AL034349.1, L3MBTL3,
SAMD3, TMEM200A, AKAP7, MED23, ENSG00000280155, RPS12, EYA4, Z84486.1, ENSG00000290029, LINC01010, LINC03002, AHI1, AHI1-DT, LOC101928373, COX5BP2, BCLAF1, LOC124901408, ENSG00000286646, AL135902.2, IFNGR1, ENSG00000230533, ENSG00000220412, ENSG00000226004, ENSG00000229922, PERP,
ENSG00000215878, NHSL1, LOC124900217, LOC102723690, ADGRG6, HIVEP2, ENSG00000232618, LTV1, PLAGL1, ENSG00000289850, FBXO30, EPM2A-DT, SHPRH, RAB32, STXBP5, SASH1, GINM1, KATNA1, PCMT1, AL450344.3, CCDC170, RNU6-813P, FBXO5, AL080276.2, RGS17,
IPCEF1, RPL31P29, MIR1273C, AL031773.1, ZDHHC14, AL117344.2, SYNJ2, SERAC1, GTF2H5, LOC124901447, TMEM181, DYNLT1, EZR-AS1, LINC02901, ENSG00000213076, TAGAP, ENSG00000288845, IGF2R, LPAL2, MAP3K4, MAP3K4-AS1, ENSG00000270419, AL133538.1, ENSG00000280057, RNASET2,
CCR6, AL353747.2, LOC102724220, AFDN, ENSG00000235994, AL606970.1, AL136129.1, ENSG00000226445, AL135910.1, PHF10, AL354892.1, AL354892.2, ERMARD, DYNLT2, LINC00574, AL049612.1, AL596442.2, FAM120B, AL731684.1, AC093627.3, ADAP1, COX19, GPER1, ZFAND2A, ZFAND2A-DT,
AC102953.2, INTS1, MAFK, PSMG3, PSMG3-AS1, ELFN1, MAD1L1, NUDT1, MRM2, ENSG00000286192, SNX8, LFNG, LOC107986760, TTYH3, ENSG00000288792, RN7SKP130, CARD11, AC073316.1, RNF216P1, RBAK, RBAK-RBAKDN, RNU6-215P, TNRC18, AC092171.4, ENSG00000290091,
LINC02983, ENSG00000273084, FBXL18, AC006483.2, RNF216, ENSG00000235944, ENSG00000291099, CCZ1, EIF2AK1, AC004895.1, CYTH3, ZNF316, ZNF12, ENSG00000290835, CCZ1B, ENSG00000244167, MIOS, ENSG00000272894, ICA1, ENSG00000229970, ENSG00000244239, TMEM106B, ETV1, LOC105375168, AC005014.2,
BZW2, TSPAN13, AGR2, ENSG00000236318, LINC02889, HDAC9, POLR1F, MACC1, GIRGL, ENSG00000223866, SP8, RAPGEF5, AC002480.2, IL6, ENSG00000289109, PALS2, OSBPL3, LOC100506236, ENSG00000289053, SNX10, LINC02981, HOXA1, HOTAIRM1, ENSG00000276528, HOXA4,
HOXA10, HOXA10-HOXA9, ENSG00000286478, CPVL, CHN2, AC004593.2, PRR15, ENSG00000223813, ENSG00000225264, DPY19L2P3, SCRN1, FKBP14, PLEKHA8, MTURN, LOC105375216, ZNRF2, NOD1, GGCT, TRPC6P10, AC005154.3, ENSG00000281039, AC004691.1, PDE1C, LSM5, AVL9,
KBTBD2, FKBP9, BBS9, ENSG00000228015, RN7SL132P, NPSR1-AS1, ENSG00000287249, DPY19L1, HERPUD2, HERPUD2-AS1, SEPTIN7, SEPTIN7-DT, ANLN, MATCAP2, GPR141, ENSG00000290149, STARD3NL, TRGV9, POU6F2-AS1, YAE1-DT, YAE1, RALA, AC004837.4, C7orf25, PSMA2,
MRPL32, ENSG00000256646, LOC124901619, UBE2D4, POLR2J4, ENSG00000273432, ENSG00000290872, ENSG00000285596, ENSG00000290758, LINC00957, DBNL, ENSG00000288746, MIR6838, POLM, GCK, YKT6, NUDCD3, TMED4, AC004938.2, ZMIZ2, PURB, AC004854.2, SNHG15, CCM2, SYSRN,
IGFBP3, AC073115.1, LOC730338, AC004870.2, HUS1, DDC, GRB10, ENSG00000218586, EGFR-AS1, AC099681.2, FKBP9P1, ENSG00000275875, ZNF713, ENSG00000249773, CCT6A, PSPH, SNORA15, ZNF736, ZNF107, BNIP3P11, ZNF138, ENSG00000239985, CCT6A3P, SNORA15B-1, ENSG00000289108,
AC114501.3, CCT6P1, LINC03006, CCT6A2P, SNORA15B-2, VKORC1L1, GUSB, RABGEF1P1, ENSG00000232546, SBDS, TYW1, ENSG00000291153, PMS2P4, AUTS2, LOC100967223, POM121, TBL2, VPS37D, STX1A, RN7SL265P, ABHD11, ELN-AS1, LIMK1, RFC2, CASTOR2,
RCC1L, GTF2IRD2B, ENSG00000242073, POM121C, HIP1, SNORA14A, ENSG00000290729, SRRM3, LINC03009, ENSG00000273341, RSBN1L, APTR, PHTF2, TMEM60, MAGI2-AS3, GNAI1, SEMA3C, SEMA3A, SEMA3D, ELAPOR2, CROT, TP53TG1, ENSG00000273623, ENSG00000276185, ABCB4,
ABCB1, ADAM22, AC003991.1, STEAP4, ENSG00000270812, LINC02932, GATAD1, PEX1, RBM48, SAMD9L, TFPI2, ENSG00000234695, GNG11, CASD1, SGCE, PEG10, PPP1R9A, PON3, ENSG00000290101, ENSG00000231170, DYNC1I1, SLC25A13, SDHAF3, BRI3, ARPC1B,
PDAP1, BUD31, ATP5MF, ATP5MF-PTCD1, ZNF789, ZBED8L, CYP3A5, CYP3A51P, CYP3A52P, AZGP1P1, LOC105375423, ZKSCAN1, ZNF3, COPS6, MCM7, AP4M1, TAF6, CNPY4, TRAPPC14, CASTOR3P, PMS2P1, ENSG00000272752, ENSG00000290682, AC092849.2, SPACDR,
MOSPD3, GIGYF1, POP7, EPHB4, SLC12A9, SLC12A9-AS1, TRIP6, MIR6875, AP1S1, PLOD3, ZNHIT1, CLDN15, AZGP1P2, IFT22, CUX1, ENSG00000290830, ALKBH4, LRWD1, MIR5090, POLR2J, POLR2J3-UPK3BL2, POLR2J3, NAPEPLD, ENSG00000236848, ENSG00000289956,
SLC26A5, ORC5, ATXN7L1, AC005050.3, CTB-30L5.1, CCDC71L, LINC02577, PIK3CG, DUS4L, COG5, DUS4L-BCAP29, DLD, LOC124901861, LAMB1, IMMP2L, LOC128031837, ENSG00000288640, LSMEM1, GPR85, SMIM30, ENSG00000289630, FOXP2, TES, ENSG00000279086, ENSG00000243243,
CAV2-DT, CAV2, CAV1, MET, CAPZA2, ENSG00000287829, ANKRD7, KCND2, CPED1, WNT16, FAM3C, RPL18P4, FEZF1, FEZF1-AS1, ENSG00000227573, ENSG00000289345, WASL, WASL-DT, HYAL4, ENSG00000289434, RBM28, RNU7-27P, ENSG00000228700, RNU7-54P, METTL2B,
AC018638.7, IRF5, ENSG00000241102, SMO, AHCYL2, LOC105375501, ENSG00000290319, AC084864.1, KLHDC10, CPA4, CEP41, MEST, ENSG00000277269, ENSG00000274500, ENSG00000278055, COPG2, AC234644.2, LINC00513, MKLN1, MKLN1-AS, LRGUK, AKR1B1, BPGM, TMEM140, WDR91,
NUP205, ENSG00000271414, RPL15P11, AC078842.1, CREB3L2, CREB3L2-AS1, LOC124900243, ENSG00000234658, FMC1, FMC1-LUC7L2, HIPK2, SLC37A3, RAB19, AGK, AGK-DT, AC004918.4, SSBP1, WEE2-AS1, TRBV5-3, TRBV13, PIP, ZYX, FAM131B-AS2, EPHA1-AS1, OR2F1,
TPK1, CUL1, RNY3, RNY1, GHET1, PDIA4, ZNF786, ZNF425, RN7SL521P, ENSG00000239719, ZNF746, ZNF767P, REPIN1, ZNF775, GIMAP2, NOS3, FASTK, TMUB1, AGAP3, WDR86, WDR86-AS1, PRKAG2, ENSG00000290095, GALNT11, KMT2C,
FABP5P3, XRCC2, AC099552.5, RBM33, RBM33-DT, AC009403.2, LOC389602, RNF32, RNF32-DT, UBE3C, ENSG00000233038, ENSG00000289418, ENSG00000225365, LINC01022, MIR5707, NCAPG2, ESYT2, ZNF596, ENSG00000223508, AC004908.2, FBXO25, ENSG00000279852, ERICH1, ENSG00000289473, MCPH1,
MCPH1-DT, AGPAT5, ENSG00000249898, DEFB1, LINC02950, AC087269.3, CLDN23, MSRA, ENSG00000260093, AC034111.2, PRSS51, LOC105379242, NEIL2, AC069185.1, LOC729732, ENSG00000284613, TRMT9B, DLC1, ENSG00000253257, SGCZ, MSR1, AC011586.1, ENSG00000253496, FGF20, AC079193.2,
VPS37A, CNOT7, MTUS1, FGL1, LOC124900256, CSGALNACT1-AS1, INTS10, XPO7, DMTN, NUDT18, HRURF, BMP1, PIWIL2, ENSG00000254064, PPP3CC, SORBS3, ENSG00000248235, C8orf58, LOC105379321, RHOBTB2-AS1, TNFRSF10B-AS1, LOC254896, ENSG00000284956, STC1, PPP2R2A,
BNIP3L, SDAD1P1, EPHX2, CLU, ESCO2, FZD3, EXTL3, EXTL3-AS1, AC108449.2, ENSG00000288735, ENSG00000285601, LOC107986935, LINC00589, AC131254.2, LEPROTL1, ENSG00000289334, DCTN6, DCTN6-DT, AC090820.2, RBPMS, RBPMS-AS1, GTF2E2, GSR, PPP2CB, ENSG00000247134,
RN7SL621P, ENSG00000287152, UNC5D, AC124067.2, ZNF703, RAB11FIP1, AP006545.3, PLPP5, FGFR1, AC016813.1, TACC1, IDO1, AC007991.2, ENSG00000289853, NKX6-3, ENSG00000289921, ANK1, ENSG00000289514, ENSG00000289603, AC103724.3, PLAT, RNF170, HOOK3, MIR4469, POMK,
ENSG00000253186, MCM4, PRKDC, UBE2V2, ENSG00000286878, ENSG00000253380, ENSG00000289095, PCMTD1, ENSG00000228801, AC064807.3, ALKAL1, ENSG00000254687, ENSG00000206144, AC100821.2, RNU6ATAC32P, LOC105375840, XKR4, SDR16C5, SDR16C6P, LINC00968, BPNT2, ENSG00000287301, ENSG00000253821, AC104051.1, AC104350.1,
TOX-DT, TOX, CA8, RAB2A, ENSG00000251396, AC022182.1, CLVS1, NKAIN3, ENSG00000285971, LINC00251, MTFR1, RRS1, RRS1-DT, ENSG00000285655, ADHFE1, ENSG00000285791, AC009879.4, VXN, SGK3, MCMDC2, ENSG00000245910, PPP1R42, CSPP1, AC021785.1, NCOA2,
RPL7, AC111149.2, STAU2-AS1, ENSG00000253383, RNU6-1300P, CRISPLD1, AC062004.1, PKIA, ENSG00000253919, IL7, HEY1, LOC101927040, TPD52, ENSG00000276418, AC009686.1, AC012533.1, FABP5, ENSG00000254027, SLC10A5, ZFAND1, SNX16, LINC02235, RBIS, CA2, ENSG00000253549,
AC023194.3, CPNE3, AC037450.1, RIPK2, PARAIL, ENSG00000253394, TMEM64, LOC124906712, OTUD6B, OTUD6B-AS1, SLC26A7, FLJ46284, CIBAR1, CIBAR1-DT, AC010834.1, AC084346.1, PDP1, MIR378D2HG, MIR378D2, RPL34P18, ESRP1, AC068189.1, UQCRB, UQCRB-AS1, MTERF3,
PTDSS1, MTDH, AP002982.2, LAPTM4B, MATN2, ERICH5, POLR2K, SPAG1, MIR4471, ANKRD46, RPS20P23, SLEAR, ENSG00000253395, AP001330.4, NACA4P, GRHL2, GRHL2-DT, ENSG00000289048, NCALD, RPS12P15, KLF10, ENSG00000250684, ENSG00000253669, ATP6V1C1, AP003550.1,
LINC03084, ENSG00000251003, OXR1, EIF3E, NUDCD1, ENY2, LINC01609, UTP23, RAD21, RAD21-AS1, MIR3610, EXT1, SAMD12, ENSG00000281641, TNFRSF11B, ENPP2, COL14A1, SNTB1, ENSG00000272502, HAS2, ENSG00000253819, TBC1D31, SACK1A, ENSG00000253258, ZHX1,
ANXA13, FAM91A1, TMEM65, TYW2, MTSS1, MRS2P1, NSMCE2, WASHC5, TRIB1, LRATD2, CCAT2, MYC, RNVU1-32, MIR1208, AC100822.1, ENSG00000254275, GSDMC, LOC124902027, LOC124902026, ENSG00000258417, TMEM71, PHF20L1, ENSG00000289316, ZFAT, KHDRBS3,
AC040914.1, LINC02055, CHRAC1, DENND3, TSNARE1, AC134682.1, JRK, PSCA, LY6K, THEM6, LNCOC1, ENSG00000253196, LYNX1, LYNX1-SLURP2, ENSG00000291308, LY6S-AS1, ZFP41, ENSG00000264668, GLI4, MINCR, ZNF696, ENSG00000272172, TOP1MT, RHPN1, RHPN1-AS1,
MAFA, GSDMD, LOC100310756, EEF1D, TIGD5, GFUS, ZNF623, ENSG00000181135, SACK1H, IQANK1, MIR4664, PUF60, ENSG00000287222, GPAA1, SHARPIN, MROH1, HSF1, BOP1, FBXL6, SLC52A2, ADCK5, TONSL, PPP1R16A, SLC33A2, C8orf82,
ZNF251, ZNF517, ZNF16, C8orf33, DDX11L5, DOCK8, LOC124902108, AL137071.1, GLIS3, ENSG00000228322, AK3, AL353151.2, RCL1, MIR101-2, AL158147.1, PLGRKT, CD274, RIC1, INCR1, ERMP1, BRD10, MIR4665, RANBP6, UHRF2, ENSG00000232946,
AL354707.1, KDM4C, RN7SL849P, LURAP1L, AL161449.2, ZDHHC21, FREM1, ENSG00000215237, ENSG00000291185, TTC39B, CCDC171, HAUS6, ENSG00000231909, AL591222.1, FOCAD-AS1, TUBB8P1, CDKN2B-AS1, AL449423.1, AL157937.1, NOP56P2, TUSC1, H3P31, IFT74-AS1, MOB3B, ENSG00000285103,
C9orf72, MIR873, LINGO2, TZMP1, NDUFB6, AL589642.2, B4GALT1, B4GALT1-AS1, SPINK4, AQP7, LOC105376020, AQP3, SUGT1P1, UBE2R2-AS1, UBAP2, RN7SKP114, ENSG00000288949, DCAF12, UBAP1, MYORG, SPMIP6, DCTN3, SIGMAR1, GALT, ENSG00000258728,
FANCG, STOML2, ENSG00000287287, CIMIP2B, ENSG00000288586, ARHGEF39, CA9, TPM2, GBA2, RGP1, SPAG8, SPAAR, GNE, RNF38, MELK, AL512604.3, EBLN3P, POLR1E, AL513165.1, DCAF10, SLC25A51, SHB, ENSG00000180071, ENSG00000204860, ENSG00000237557,
ENSG00000237846, ENSG00000284116, FRG1HP, ENSG00000236816, RNU6-599P, RNA5SP283, LINC01410, AL512625.3, AL512625.2, FRG1JP, ZNG1E, ZNF658, LINC01506, PIP5K1B, PTAR1, MAMDC2-AS1, SMC5, ENSG00000268364, ENSG00000289159, CEMIP2, ABHD17B, C9orf85, C9orf57, GDA, LINC01504,
ENSG00000288865, TMC1, PCSK5, RFK, GNAQ, TLE4, RPS20P25, FRMD3-AS1, FRMD3, KIF27, ENSG00000231741, ENSG00000235819, LINC02872, ENSG00000234460, CDK20, SPIN1, LOC124902204, NXNL2, SHC3, ENSG00000285907, AL355607.1, AUH, SPTLC1, ENSG00000225511, ENSG00000290644,
PRSS47P, IARS1, BICD2, ANKRD19P, LOC101929748, ENSG00000288271, SUSD3, CARD19, LOC101927993, AL583839.1, FAM120A, ENSG00000289031, MIRLET7F1, MIRLET7A1, SLC71A2, FBP1, AOPEP, AL157936.1, MIR6081, AL354861.3, LOC158434, RNU6-1160P, SLC35D2-HSD17B3, SLC35D2, AL133477.2,
ZNF367, AL133477.3, ZNF782, SLC71A3P, TDRD7, AL512590.3, TMOD1, TSTD2, NCBP1, PTCSC2, TRMO, AL499604.1, ANP32B, MIR6854, ANKS6, TGFBR1, AL359710.1, TEX10, MSANTD3, PLPPR1, SMC2, NIPSNAP3A, ABCA1, AL359182.1, SLC44A1,
FSD1L, ZNF462, KLF4, ENSG00000289987, RPL31P43, EPB41L4B, MUSK, LPAR1, PTGR1, DNAJC25, DNAJC25-GNG10, LRRC37A5P, GNG10, SHOC1, UGCG, ENSG00000250068, SNX30, SNX30-DT, ENSG00000271631, ZNF883, ENSG00000291094, ZFP37, RNF183, WDR31, POLE3,
C9orf43, ENSG00000237073, ENSG00000227482, KIF12, AKNA, TMEM268, TEX48, TNFSF15, DELEC1, TNC, AL157829.1, TLR4, ENSG00000285082, CDK5RAP2, MEGF9, PHF19, TRAF1, C5, RAB14, AL513122.2, GSN-AS1, NDUFA8, MORN5, PDCL, ZBTB6,
ZBTB26, NR5A1, SCAI, PPP6C, HSPA5, HSPA5-DT, ENSG00000229582, ZBTB43, ZBTB34, RALGPS1, ANGPTL2, SH2D3C, ENG, AK1, ST6GALNAC6, AL360268.1, PTGES2, PTGES2-DT, BBLN, CIZ1, MIR199B, MIR3154, CERCAM, GLE1, SPTAN1,
LOC101929270, PKN3, ZER1, TBC1D13, ENSG00000251184, NUP188, DOLK, AL158151.4, ENSG00000224307, ENSG00000179082, AL353803.2, AL353803.4, LOC124900275, NTMT1, ASB6, PTGES, TOR1B, C9orf78, USP20, ENSG00000224988, FNBP1, EXOSC2, QRFP, FAM78A, ENSG00000289000,
UCK1, PRRT1B, SETX, GTF3C4, DDX31, RALGDS, SURF6, MED22, RPL7A, SNORD36B, SNORD24, SURF1, SURF2, SURF4, STKLD1, REXO4, ADAMTS13, CACFD1, ADAMTSL2, VAV2, WDR5, ENSG00000273249, RXRA, MIR4669, OLFM1,
PPP1R26, MRPS2, PIERCE1, CAMSAP1, ENSG00000238058, NACC2, TMEM250, DNLZ, CARD9, ENSG00000289701, SNAPC4, PMPCA, ENTR1, SEC16A, C9orf163, LCN8, PHPT1, ENSG00000288873, EDF1, NPDC1, AL807752.3, UAP1L1, MAN1B1, MAN1B1-DT, SSNA1,
ANAPC2, TMEM203, NDOR1, RNF224, TUBB4B, STPG3, STPG3-AS1, NELFB, EXD3, NOXA1, ENTPD8, ARRDC1, EHMT1, ARRDC1-AS1, ENSG00000255585, ENSG00000290585, IL3RA, SLC25A6, P2RY8, AKAP17A, ENSG00000169084, ZBED1, GYG2, ARSD, ARSF,
ENSG00000228459, MXRA5, PNPLA4, TBL1X, HMGN1P33, SHROOM2, ENSG00000225076, RNU6-800P, MID1, HCCS, HCCS-DT, ARHGAP6, MSL3, ENSG00000282840, ENSG00000229083, TMSB4X, ENSG00000288817, AC079171.1, TCEANC, GLRA2, ASB9, CA5B, ZRSR2, RNU5F-7P, GRPR,
LOC100132857, RBBP7, LOC101928389, NHS, SCML1, CDKL5, ENSG00000236187, PPEF1, KLHL34, MBTPS2, CYTH1P1, PHEX, ACOT9, SAT1-DT, CXorf58, APOO, ZFX, ZFX-AS1, POLA1, MAGEB5, RNU1-142P, MIR6134, ENSG00000231542, TAB3, DMD,
SYTL5, MID1IP1, ENSG00000289127, RPS11P7, ENSG00000288856, AC092268.2, CASK, MAOA, MAOB, NDP, KDM6A, LINC01204, ENSG00000236751, CHST7, SLC9A7, RP2, ENSG00000288759, CDK16, ARAF, ENSG00000289890, SYN1, CFP, ZNF630, AC244636.3, WDR13,
AC231533.1, GLOD5, PQBP1, TIMM17B, KCND1, GRIPAP1, TFE3, MAGIX, ENSG00000279422, SYP-AS1, CCDC22, ENSG00000230216, USP27X-DT, USP27X, CPSF1P2, CLCN5, CCNB3, DGKK, SHROOM4, GSPT2, MAGED1, TSPYL2, IQSEC2, SMC1A, RIBC1,
HUWE1, TSR2, MAGED2, TRO, RRAGB, ENSG00000227486, NBDY, LINC01278, LOC128031833, MTMR8, ZC4H2, NALF2, MIR676, AL158141.1, ENSG00000235382, FOXO4, MED12, GJB1, ZMYM3, OGT, CXCR3, PIN4, ERCC6L, CHIC1, MAP2K4P1,
JPX, ENSG00000274430, ENSG00000276784, ENSG00000226515, SLC16A2, PBDC1, ATRX, TENT5D, CHMP1B2P, BRWD3, LOC124905202, SH3BGRL, HMGN5, HDX, ZNF711, SATL1, POF1B, DACH2, KLHL4, DIAPH2-AS1, TSPAN6, SYTL4, CENPI, TIMM8A, ARMCX4,
ARMCX1, ARMCX6, ZMAT1, BEX5, TCEAL9, TCEAL4, TCEAL1, TMSB15B, ENSG00000231728, ENSG00000288597, TBC1D8B, RIPPLY1, CLDN2, RBM41, ENSG00000289923, TSC22D3, NCBP2L, LOC101928335, ENSG00000225728, COL4A5, ENSG00000289365, AMMECR1, AMOT, DANT2, LINC01285,
PGRMC1, SLC25A5, SLC25A5-AS1, UBE2A, ENSG00000101883, NKAPP1, LAMP2, ENSG00000179101, THOC2, ENSG00000225689, OCRL, XPNPEP2, ENSG00000235189, BCORL1, ENSG00000238188, ENOX2, HS6ST2, TFDP3, GPC4, GPC3, ENSG00000232068, HPRT1, MIR542, ENSG00000223749, MIR424,
LINC02243, SMIM10, INTS6L, INTS6L-AS1, CT45A10, HTATSF1, L29074.1, FMR1, FMR1-AS1, ENSG00000274086, IDS, MTM1, VMA21, AF274853.1, ZNF185, LOC124905237, ENSG00000260081, CCNQ, DUSP9, ARHGAP4, NAA10, HCFC1, TAFAZZIN, SLC10A3, FAM3A,
MPP1, FUNDC2, CLIC2, TMLHE, VAMP7, SRY, LINC00278, ENSG00000233070, ENSG00000114374, TMSB4Y, ENSG00000290853, NLGN4Y, ENSG00000234620, TXLNGY, BCORP1, KDM5D, KDM5D-DT

Transcription factor: ELF3 (E74 like ETS transcription factor 3)
